Organism: Mus musculus
Source: Enrichr library MGI Mammalian Phenotype Level 4 2024
Set type: genes associated with a phenotype
Resource: http://www.informatics.jax.org/

Genes (20):
Dhx58, Ifnar1, Il10, Il12rb2, Il27ra, Irgm1, Lgals3bp, Lyn, Marchf2, Olfm4, Pcsk1, Pip4k2c, Prap1, Sh3bp2, Siglece, Sirt3, Snrnp40, Stat4, Tlr8, Tnfaip8l2

Gene set: Increased Circulating Interleukin-12 Level MP:0008617
